GO term: L-seryl-tRNA(Sec) kinase activity
Species: Xenopus tropicalis
Database: Gene Ontology annotations
Description: Catalysis of the reaction: ATP + L-seryl-tRNA(Sec) = ADP + O-phospho-L-seryl-tRNA(Sec).
Identifier: GO:0043915
Synonyms: O-phosphoseryl-tRNA(Sec) kinase activity
Parent terms: is a kinase activity; is a phosphotransferase activity, alcohol group as acceptor; is a catalytic activity, acting on a tRNA
Aspect: molecular function
Evidence codes: IEA electronic annotation

Genes annotated directly (1):
- pstk (phosphoseryl-tRNA kinase): enables, IEA
